# MP_CELLULAR_NECROSIS

Organism: Mus musculus
Source: MSigDB 2026.2.Mm, Mammalian Phenotype Ontology

pathologic death of cells, usually from irreversible damage

Members (10):
- Chmp2b (charged multivesicular body protein 2B)
- Csk (c-src tyrosine kinase)
- Gpx1 (glutathione peroxidase 1)
- Grn (granulin)
- Gstz1 (glutathione transferase zeta 1 (maleylacetoacetate isomerase))
- Kras (Kras proto-oncogene, GTPase)
- Pstpip2 (proline-serine-threonine phosphatase-interacting protein 2)
- Tlr4 (toll-like receptor 4)
- Ttn (titin)
- Vcp (valosin containing protein)

Exact source: MP:0000316
